PD229801
Homo sapiens, Probes & Drugs

Targets (12):
- APAF1 (apoptotic peptidase activating factor 1): biochemical pActivity 4.71
- MAPT (microtubule associated protein tau): biochemical pActivity 4.43
- ALDH1A1 (aldehyde dehydrogenase 1 family member A1): biochemical pActivity 5.45
- POLB (DNA polymerase beta): biochemical pActivity 4.85
- DNAB: biochemical pActivity 4.96
- HPGD (15-hydroxyprostaglandin dehydrogenase): biochemical pActivity 4.65
- KDM4E (lysine demethylase 4E): biochemical pActivity 4.45
- TGR: biochemical pActivity 4.5
- FBXO3 (F-box protein 3): biochemical pActivity 5.8
- RORC (RAR related orphan receptor C): biochemical pActivity 4.45
- RAD51 (RAD51 recombinase): biochemical pActivity 4.8
- L3MBTL1 (L3MBTL histone methyl-lysine binding protein 1): biochemical pActivity 4.55
